Organism: Mus musculus
Source: miEAA, GO Annotations mature

microRNAs (2):
- mmu-miR-487b-3p
- mmu-miR-200b-3p

microRNA set: negative regulation of interleukin-5 production (GO:0032714)
